GO term: HRI-mediated signaling
Species: Bos taurus
Database: Gene Ontology annotations
Description: A series of reactions in which a signal is passed on to downstream proteins within the cell via HRI (also known as EIF2AK1), an intracellular protein kinase that is activated by stress signals, such as heme deficiency, oxidative stress, osmotic shock, mitochondrial dysfunction and heat shock.
Identifier: GO:0140468
Synonyms: EIF2AK1-mediated signaling
Parent terms: is a integrated stress response signaling
Aspect: biological process
Evidence codes: IBA biological aspect of ancestor; IEA electronic annotation; ISS sequence or structural similarity

Genes annotated directly (7):
- KCMF1 (potassium channel modulatory factor 1): involved in, IEA
- OMA1 (OMA1 zinc metallopeptidase): involved in, ISS; IEA
- UBR4 (ubiquitin protein ligase E3 component n-recognin 4): involved in, IEA
- ATAD3A (ATPase family, AAA domain containing 3A): acts upstream of, ISS
- ATF4 (activating transcription factor 4): involved in, ISS
- DELE1 (DAP3 binding cell death enhancer 1): involved in, IBA; IEA
- EIF2S1 (eukaryotic translation initiation factor 2 subunit alpha): involved in, ISS; IEA
